B3GNT2 (Homo sapiens): relations recorded in curated interaction databases

B3GNT2 interacts with ADAM10 (BioGRID) [PMID 26186194]; ADAMTS2 (BioGRID) [PMID 26186194, 33961781]; APLP2 (BioGRID) [PMID 33961781]; APOM (BioGRID) [PMID 33961781]; ARMC6 (IntAct/BioGRID) [PMID 28514442, 33961781]; ASIC4 (BioGRID) [PMID 33961781]; ASS1 (BioGRID) [PMID 33961781]; ATP6V0D1 (IntAct/BioGRID) [PMID 28514442, 33961781]; B3GNT3 (BioGRID) [PMID 33961781]; B3GNT8 (IntAct/BioGRID) [PMID 18826941, 33961781]; BAG2 (BioGRID) [PMID 33961781]; BASP1 (BioGRID) [PMID 33961781]; BTNL2 (BioGRID) [PMID 33961781]; C1GALT1C1 (IntAct/BioGRID/HPRD) [PMID 12464682, 26186194, 28514442, 33961781]; C1orf54 (BioGRID) [PMID 33961781]; CANX (BioGRID) [PMID 35271311]; CAPN2 (IntAct/BioGRID) [PMID 26186194, 28514442, 33961781]; CBR1 (BioGRID) [PMID 33961781]; CBX5 (BioGRID) [PMID 33961781]; CD79B (IntAct/BioGRID) [PMID 28514442, 33961781]; CDK3 (IntAct/BioGRID) [PMID 26186194, 28514442, 33961781]; CHTOP (BioGRID) [PMID 33961781]; CIB2 (BioGRID) [PMID 33961781]; CKAP5 (BioGRID) [PMID 33961781]; CPS1 (BioGRID) [PMID 33961781].
B3GNT2 interacts with CSRP1 (BioGRID) [PMID 33961781]; CST9L (BioGRID) [PMID 33961781]; DHDH (BioGRID) [PMID 33961781]; DNASE1L1 (BioGRID) [PMID 33961781]; EDEM2 (IntAct/BioGRID) [PMID 28514442, 33961781]; EIF2A (BioGRID) [PMID 33961781]; EIF3J (BioGRID) [PMID 33961781]; ENSA (BioGRID) [PMID 33961781]; ENTPD2 (BioGRID) [PMID 33961781]; EPHA7 (BioGRID) [PMID 33961781]; ERLEC1 (BioGRID) [PMID 33961781]; ESR1 (HPRD) [PMID 17998543]; FAM3A (BioGRID) [PMID 26186194, 33961781]; FAM3C (IntAct/BioGRID) [PMID 26186194, 28514442, 33961781]; FBXO2 (BioGRID) [PMID 33961781]; FKBP3 (BioGRID) [PMID 33961781]; FKRP (IntAct/BioGRID) [PMID 28514442]; GALNT2 (BioGRID) [PMID 33961781]; GALNT7 (IntAct/BioGRID) [PMID 26186194, 28514442]; GGH (BioGRID) [PMID 33961781]; H1-5 (BioGRID) [PMID 33961781]; H2AC11 (BioGRID) [PMID 33961781]; H2AC13 (BioGRID) [PMID 33961781]; H2AC15 (BioGRID) [PMID 33961781]; H2AC16 (BioGRID) [PMID 33961781].
B3GNT2 interacts with H2AC17 (BioGRID) [PMID 33961781]; H2AC21 (BioGRID) [PMID 33961781]; H2AX (BioGRID) [PMID 33961781]; HLA-B (BioGRID) [PMID 33961781]; HLA-C (BioGRID) [PMID 33961781]; HLA-DRA (BioGRID) [PMID 33961781]; HMGCS1 (BioGRID) [PMID 33961781]; IFT27 (BioGRID) [PMID 33961781]; ISLR (BioGRID) [PMID 33961781]; ITGA7 (IntAct/BioGRID) [PMID 26186194, 28514442, 33961781]; ITGAV (IntAct/BioGRID) [PMID 28514442]; ITGB8 (IntAct/BioGRID) [PMID 28514442, 33961781]; LCN6 (BioGRID) [PMID 33961781]; LDLR (IntAct/BioGRID) [PMID 26186194, 28514442, 33961781]; LETM1 (BioGRID) [PMID 33961781]; LMBR1L (BioGRID) [PMID 31073040]; LY6H (BioGRID) [PMID 33961781]; MACROH2A1 (BioGRID) [PMID 33961781]; MOXD1 (IntAct/BioGRID) [PMID 26186194, 28514442]; NCAPG (BioGRID) [PMID 33961781]; NCOA3 (HPRD) [PMID 17998543]; NCR3 (BioGRID) [PMID 33961781]; NDUFA10 (IntAct/BioGRID) [PMID 26186194, 28514442, 33961781]; NRG1 (IntAct/BioGRID) [PMID 26186194, 28514442, 33961781]; NXNL2 (BioGRID) [PMID 33961781].
B3GNT2 interacts with OS9 (BioGRID) [PMID 33961781]; PAM (IntAct/BioGRID) [PMID 26186194, 28514442, 33961781]; PC (BioGRID) [PMID 33961781]; PCDH20 (BioGRID) [PMID 26186194]; PDE3A (BioGRID) [PMID 33961781]; PDGFRA (BioGRID) [PMID 33961781]; PDLIM1 (BioGRID) [PMID 33961781]; PGAP4 (IntAct/BioGRID) [PMID 21988832]; PNN (BioGRID) [PMID 33961781]; POMK (BioGRID) [PMID 33961781]; PON2 (IntAct/BioGRID) [PMID 26186194, 28514442, 33961781]; PRG2 (BioGRID) [PMID 33961781]; PRPF40A (BioGRID) [PMID 33961781]; PSCA (BioGRID) [PMID 33961781]; RAMP3 (BioGRID) [PMID 33961781]; RBM25 (BioGRID) [PMID 33961781]; SCCPDH (BioGRID) [PMID 33961781]; SCGB2A2 (BioGRID) [PMID 33961781]; SDF2L1 (BioGRID) [PMID 33961781]; SEL1L (BioGRID) [PMID 33961781]; SFTPC (BioGRID) [PMID 33961781]; SLURP1 (BioGRID) [PMID 33961781]; SMC2 (BioGRID) [PMID 33961781]; SRSF10 (BioGRID) [PMID 33961781]; SUPT16H (BioGRID) [PMID 33961781].
B3GNT2 interacts with TLN1 (BioGRID) [PMID 33961781]; TM2D3 (BioGRID) [PMID 33961781]; TMEM106A (BioGRID) [PMID 33961781]; TMEM59 (BioGRID) [PMID 33961781]; TMPO (BioGRID) [PMID 33961781]; TMTC3 (BioGRID) [PMID 26186194]; TNIP2 (BioGRID) [PMID 27609421]; TOMM34 (BioGRID) [PMID 33961781]; TOR1AIP2 (IntAct/BioGRID) [PMID 28514442, 33961781]; TOR3A (BioGRID) [PMID 26186194, 33961781]; TUBA4A (IntAct/BioGRID) [PMID 26186194, 28514442, 33961781]; TUBB4A (BioGRID) [PMID 33961781]; TUBB8 (BioGRID) [PMID 26186194, 33961781]; UBQLN2 (BioGRID) [PMID 30442662]; UGT1A7 (BioGRID) [PMID 33961781]; VIM (BioGRID) [PMID 33961781].